Organism: Mus musculus
Source: Alliance of Genome Resources disease annotations
Evidence codes: IEA electronic annotation; TAS traceable author statement

Associated genes (1):
- Arl6 (ADP-ribosylation factor-like 6): implicated, TAS (Arl6<tm2Vcs>) PMID:27170093 | implicated via orthology, IEA based on ARL6 (Hsa)

Disease: Bardet-Biedl syndrome 3
A Bardet-Biedl syndrome that has material basis in homozygous mutation in the ARL6 gene on chromosome 3q11.
Identifier: DOID:0110125
Synonyms: BBS3
Parent terms: is a Bardet-Biedl syndrome
